GPI anchored protein biosynthesis
Gallus gallus, Gene Ontology annotations

Any process leading to the post-translational modification of a protein with a GPI anchor to achieve full functional capacity of the protein.

Identifier: GO:0180046
Parent terms: is a protein maturation
Child terms with annotated genes: GPI anchor biosynthetic process (26); attachment of GPI anchor to protein (4); GPI anchor remodelling (2)
Aspect: biological process
Evidence codes: IBA biological aspect of ancestor; IEA electronic annotation

Genes annotated directly (4):
- PIGS (phosphatidylinositol glycan anchor biosynthesis class S): involved in, IEA
- PIGU (phosphatidylinositol glycan anchor biosynthesis class U): involved in, IEA
- PGAP3 (post-GPI attachment to proteins 3): involved in, IBA; IEA
- PIGT (phosphatidylinositol glycan anchor biosynthesis class T): involved in, IEA

Further genes annotated to more specific terms (25):
- ARV1 (ARV1 homolog, fatty acid homeostasis modulator)
- CWH43 (cell wall biogenesis 43 C-terminal homolog)
- DPM1 (dolichyl-phosphate mannosyltransferase subunit 1, catalytic)
- MPPE1 (metallophosphoesterase 1)
- PGAP2 (post-GPI attachment to proteins 2)
- PGAP4 (post-GPI attachment to proteins GalNAc transferase 4)
- PIGA (phosphatidylinositol glycan anchor biosynthesis class A)
- PIGB (phosphatidylinositol glycan anchor biosynthesis class B)
- PIGC (phosphatidylinositol glycan anchor biosynthesis class C)
- PIGF (phosphatidylinositol glycan anchor biosynthesis class F)
- PIGG (phosphatidylinositol glycan anchor biosynthesis class G)
- PIGH (phosphatidylinositol glycan anchor biosynthesis class H)
- PIGK (phosphatidylinositol glycan anchor biosynthesis class K)
- PIGL (phosphatidylinositol glycan anchor biosynthesis class L)
- PIGM (phosphatidylinositol glycan anchor biosynthesis class M)
- PIGN (phosphatidylinositol glycan anchor biosynthesis class N)
- PIGO (phosphatidylinositol glycan anchor biosynthesis class O)
- PIGP (phosphatidylinositol glycan anchor biosynthesis class P)
- PIGQ (phosphatidylinositol glycan anchor biosynthesis class Q)
- PIGV (phosphatidylinositol glycan anchor biosynthesis class V)
- PIGW (phosphatidylinositol glycan anchor biosynthesis class W)
- PIGX (phosphatidylinositol glycan anchor biosynthesis class X)
- PIGY (phosphatidylinositol glycan anchor biosynthesis class Y)
- PIGZ (phosphatidylinositol glycan anchor biosynthesis class Z)
- SLC30A5 (solute carrier family 30 member 5)
